NADPH-hemoprotein reductase activity
Sus scrofa, Gene Ontology annotations

Catalysis of the reaction: NADPH + H+ + n oxidized hemoprotein = NADP+ + n reduced hemoprotein.

Identifier: GO:0003958
Synonyms: NADPH-ferrihemoprotein reductase activity; NADPH:cytochrome c reductase activity; NADPH:cytochrome P450 reductase activity
Parent terms: is a oxidoreductase activity, acting on NAD(P)H, heme protein as acceptor
Aspect: molecular function
Evidence codes: IBA biological aspect of ancestor; IEA electronic annotation

Genes annotated directly (3):
- MTRR (5-methyltetrahydrofolate-homocysteine methyltransferase reductase): enables, IEA
- NDOR1 (NADPH dependent diflavin oxidoreductase 1): enables, IEA
- POR (cytochrome p450 oxidoreductase): enables, IEA; IBA
